# Photosensitive myoclonic seizure

Organism: Homo sapiens
Source: Human Phenotype Ontology gene annotations

Generalised myoclonic seizure provoked by flashing or flickering light.

Genes with this phenotype in their diseases (8):
- GABRG2 (gamma-aminobutyric acid type A receptor subunit gamma2): Dravet syndrome (ORPHA:33069, frequent)
- GABRA1 (gamma-aminobutyric acid type A receptor subunit alpha1): Dravet syndrome (ORPHA:33069, frequent)
- SCN2A (sodium voltage-gated channel alpha subunit 2): Dravet syndrome (ORPHA:33069, frequent)
- PCDH19 (protocadherin 19): Dravet syndrome (ORPHA:33069, frequent)
- SCN9A (sodium voltage-gated channel alpha subunit 9): Dravet syndrome (ORPHA:33069, frequent)
- SCN1B (sodium voltage-gated channel beta subunit 1): Dravet syndrome (ORPHA:33069, frequent)
- SCN1A (sodium voltage-gated channel alpha subunit 1): Dravet syndrome (ORPHA:33069, frequent)
- KCTD7 (potassium channel tetramerization domain containing 7): Progressive myoclonic epilepsy type 3 (ORPHA:263516, occasional)

Identifier: HP:0001327
Synonyms: Photically induced myoclonic seizure; Photomyoclonic seizure; Photomyoclonic seizures
Parent terms: is a Generalized myoclonic seizure; is a Visually-induced seizure
